proton-transporting two-sector atpase complex, proton-transporting domain
Homo sapiens, Harmonizome dataset GO Cellular Component Annotations

A protein complex that forms part of a proton-transporting two-sector ATPase complex and carries out proton transport across a membrane. The proton-transporting domain (F0, V0, or A0) includes integral and peripheral membrane proteins. (Gene Ontology, GO_0033177)

Link: http://amigo.geneontology.org/amigo/term/GO:0033177
Set type: cellular component
Association: gene-cellular component associations from curated gene annotations
Measurement: association by literature curation

Genes (23):
ATP5MC1 ATP6V0C DMAC2L ATP5MG ATP5MC2 ATP5ME TCIRG1 ATP5PD ATP5MGL ATP6V0A4 ATP6V0D2 ATP5MC3 ATP5PF ATP5MF ATP6V0B ATP6V0A2 ATP6V0A1 ATP6V0E1 ATP6V0D1 MT-ATP6 ATP6V0E2 MT-ATP8 ATP5PB
